Kinase: SBK2 (SH3 domain binding kinase family member 2)
Species: Homo sapiens
Database: KEA3, STRING library
Content: functional partners from STRING

Associated proteins (116):
ACP3, ADSS1, AKAP6, AMPD1, ART3, ASB4, ATP1A3, BCL10, BCL9L, CASQ1, CASQ2, CAVIN4, CDH5, CDK4, CDK7, CIMIP2B, CKM, CLDN10, COL4A2, CTIF, EIF2AK4, ENO3, EPN1, EPS8L1, FILIP1,
FSD1, HAUS5, HHATL, HLA-DQB1, HLA-DRA, HMGCR, HRC, IRAK4, JPH1, KAT2A, KLHL40, LDB3, LMTK2, MAP3K8, MAPK11, MAPKAPK3, MIF4GD, MLKL, MOS, MSMO1, MST1R, MYBPC1, MYBPC2, MYBPC3, MYH2,
MYL3, MYL4, MYL7, MYLK4, MYOM3, MYOT, MYZAP, NEK10, NEK5, NEK6, PDIK1L, PERM1, PGAM2, PHKG1, PIK3C2A, PIM2, PKDCC, PKMYT1, PKP2, PNRC2, POMK, POPDC1, POPDC2, PPP1R3A, PRKX,
PRR14, PTPRK, PTPRM, PTPRT, PYGM, RAB4B, RAB9B, RFX5, RHOT1, RHOT2, RRAS2, RYR1, SAA1, SBK1, SBK3, SHD, SLA2, SLC1A3, SPTB, SRL, STC2, STK16, STK17B, STK25, TAF6,
TBCK, TEDDM1, TEX14, TMEM131, TMEM201, TNNI3, TNNT1, TNNT2, TPM3, TTC4, TTLL9, YEATS4, YIPF7, ZFR, ZFR2, ZNF672
